Organism: Homo sapiens
Source: DisGeNET, all sources
Class: Disease or Syndrome

Score below 0.1, mostly text-mined (21):
IFNG FLG IL4 IL13 ADSS2 CA5A CAMP CAV1 CAV2 CD14 FCGR3A FCGR3B IFNAR1 IFNGR1 IL12RB1 IDO1 OAS2 SP1 STAT6 ANKRD1 TSLP

Disease: Eczema Herpeticum
UMLS: C0936250
